Relations of Homo sapiens FMN1 in curated interaction databases, through Pathway Commons

FMN1 interacts with CBX1 (IntAct) [PMID 21888893]; CDH1 (BioGRID) [PMID 25468996]; CYP2S1 (IntAct/BioGRID) [PMID 28514442, 33961781]; LLGL2 (IntAct/BioGRID) [PMID 26496610]; NAPG (IntAct/BioGRID) [PMID 28514442, 33961781]; NONO (BioGRID) [PMID 31815296]; NUP85 (BioGRID) [PMID 24927568]; PRPF40A (BioGRID/HPRD) [PMID 8605874, 11604498]; PSMD14 (BioGRID) [PMID 30745168].